interkinetic nuclear migration
Mus musculus, Gene Ontology annotations

The movement of the nucleus of the ventricular zone cell between the apical and the basal zone surfaces. Mitosis occurs when the nucleus is near the apical surface, that is, the lumen of the ventricle.

Identifier: GO:0022027
Parent terms: is a nuclear migration; part of cell proliferation in forebrain
Aspect: biological process
Evidence codes: IEA electronic annotation; IMP mutant phenotype; ISO sequence orthology

Genes annotated directly (10):
- Cep120 (centrosomal protein 120): acts upstream of or within, IMP PMID:17920017
- Dock7 (dedicator of cytokinesis 7): involved in, IMP PMID:22842144
- Hhex (hematopoietically expressed homeobox): acts upstream of or within, IMP PMID:16364283
- Hook3 (hook microtubule tethering protein 3): acts upstream of or within, IMP (occurs in brain) PMID:20152126 | involved in, IMP PMID:20152126
- Kif1a (kinesin family member 1A): involved in, ISO
- Pax6 (paired box 6): involved in, ISO
- Pcm1 (pericentriolar material 1): acts upstream of or within, IMP (occurs in brain) PMID:20152126 | involved in, IMP PMID:20152126
- Tacc1 (transforming, acidic coiled-coil containing protein 1): acts upstream of or within, IMP PMID:17920017 | involved in, IEA
- Tacc2 (transforming, acidic coiled-coil containing protein 2): acts upstream of or within, IMP PMID:17920017 | involved in, IEA
- Tacc3 (transforming, acidic coiled-coil containing protein 3): acts upstream of or within, IMP PMID:17920017 | involved in, IEA
